GO term: 1-phosphatidylinositol-3-phosphate 5-kinase activity
Species: Saccharomyces cerevisiae S288C
Database: Gene Ontology annotations
Description: Catalysis of the reaction: a 1-phosphatidyl-1D-myo-inositol 3-phosphate + ATP = a 1-phosphatidyl-1D-myo-inositol 3,5-bisphosphate + ADP + H+.
Identifier: GO:0000285
Synonyms: phosphatidylinositol-3-phosphate 5-kinase activity
Parent terms: is a phosphatidylinositol kinase activity
Aspect: molecular function
Evidence codes: IBA biological aspect of ancestor; IDA direct assay; IEA electronic annotation; IMP mutant phenotype; NAS non-traceable author statement; RCA reviewed computational analysis

Genes annotated directly (1):
- FAB1 (1-phosphatidylinositol-3-phosphate 5-kinase): enables, IMP PMID:9763421; IDA PMID:9811604; IMP PMID:9811604; IEA; 2 more

Complexes and other annotated entities (1):
- PAS complex: enables, NAS PMID:24323921
